TMEM242
Homo sapiens, miEAA, miRTarBase mature

microRNAs (29):
- hsa-miR-519a-3p
- hsa-miR-6837-3p
- hsa-miR-519d-3p
- hsa-miR-6500-3p
- hsa-miR-500a-5p
- hsa-miR-501-5p
- hsa-miR-4796-3p
- hsa-miR-106b-5p
- hsa-miR-622
- hsa-miR-548ah-5p
- hsa-miR-548p
- hsa-miR-17-5p
- hsa-miR-30d-3p
- hsa-miR-519c-3p
- hsa-miR-4464
- hsa-miR-3609
- hsa-miR-526b-3p
- hsa-miR-20b-5p
- hsa-miR-20a-5p
- hsa-miR-513b-5p
- hsa-miR-3614-5p
- hsa-miR-30a-3p
- hsa-miR-519b-3p
- hsa-miR-93-5p
- hsa-miR-624-3p
- hsa-miR-4748
- hsa-miR-106a-5p
- hsa-miR-194-5p
- hsa-miR-30e-3p
